Pathway: Congenital Bile Acid Synthesis Defect Type II
Species: Rattus norvegicus
Database: PathWhiz, Enrichment Map gene sets
Identifier: PW000192
Note: members projected from human orthologs

Genes (17):
Akr1c1, Cyp46a1, Slc27a5, Acox2, Baat, Cyp39a1, Lipa, Scp2, Amacr, Cyp7a1, Hsd17b4, Cyp8b1, Ch25h, Hsd3b7, Akr1d1, Cyp27a1, Cyp7b1
